Motility iModulon
Acinetobacter baumannii AB5075, iModulonDB, dataset precise139

Function: Fimbrial subunits
Category: Virulence
Method: independent component analysis of an RNA expression compendium
Expression variance explained: 0.72%

Member genes:
- ABUW_1663: hypothetical protein
- ABUW_2052: fimbrial subunit [Cell motility]
- ABUW_2053: pili assembly chaperone [Cell wall/membrane/envelope biogenesis]
- ABUW_2054: outer membrane fimbrial usher protein [Cell motility]
- ABUW_2055: fimbrial protein [Cell motility]
- ABUW_2056: hypothetical protein [Function unknown]
- ABUW_2102: hypothetical protein
- ABUW_2103: hypothetical protein
- ABUW_2556: hypothetical protein
- ABUW_3881: matrixin superfamily [Function unknown]
